Organism: Mus musculus
Source: Enrichr library MGI Mammalian Phenotype Level 4 2024
Set type: genes associated with a phenotype
Resource: http://www.informatics.jax.org/

Genes (17):
- Crb2 (crumbs family member 2)
- Tnrc6a (trinucleotide repeat containing 6a)
- Mttp (microsomal triglyceride transfer protein)
- Rnf7 (ring finger protein 7)
- Flt1 (FMS-like tyrosine kinase 1)
- Cripto (cripto, EGF-CFC family member)
- Rnh1 (ribonuclease/angiogenin inhibitor 1)
- Zfp36l1 (zinc finger protein 36, C3H type-like 1)
- Eng (endoglin)
- Furin (furin, paired basic amino acid cleaving enzyme)
- Chm (CHM Rab escort protein)
- Hus1 (HUS1 checkpoint clamp component)
- Npm1 (nucleophosmin 1)
- Zfat (zinc finger and AT hook domain containing)
- Rapgef2 (Rap guanine nucleotide exchange factor (GEF) 2)
- Cdh5 (cadherin 5)
- Vegfa (vascular endothelial growth factor A)

Gene set: Abnormal Visceral Yolk Sac Blood Island Morphology MP:0011204
